microRNA set: endothelium development
Species: Mus musculus
Database: miEAA, miRPathDB GO Biological process mature

microRNAs (2):
- mmu-miR-142a-5p
- mmu-miR-186-5p
